GO term: response to folic acid
Species: Canis lupus familiaris
Database: Gene Ontology annotations
Description: Any process that results in a change in state or activity of a cell or an organism (in terms of movement, secretion, enzyme production, gene expression, etc.) as a result of a folic acid stimulus.
Identifier: GO:0051593
Synonyms: cellular response to folate; cellular response to vitamin B9
Parent terms: is a response to vitamin; is a response to nitrogen compound; is a response to oxygen-containing compound
Child terms with annotated genes: cellular response to folic acid (4)
Aspect: biological process
Evidence codes: IEA electronic annotation

Genes annotated directly (1):
- NFKBIZ (NFKB inhibitor zeta): involved in, IEA

Further genes annotated to more specific terms (4):
- LOC476816 (folate receptor beta)
- A0A8I3N5K8
- LOC609612 (folate receptor alpha)
- A0A8I3MHS7
